# cerebellar ataxia type 43

Organism: Xenopus tropicalis
Source: Alliance of Genome Resources disease annotations
Evidence codes: IEA electronic annotation

An autosomal dominant cerebellar ataxia characterized by adult-onset, slowly progressive, gait and limb ataxia, often associated with peripheral neuropathy typically affecting the motor system that has material basis in heterozygous mutation in MME on chromosome 3q25.2.

Associated genes (1):
- mme (membrane metalloendopeptidase): implicated via orthology, IEA based on MME (Hsa)

Identifier: DOID:0111745
Synonyms: SCA43; spinocerebellar ataxia 43
Parent terms: is a autosomal dominant cerebellar ataxia
